Gene list: RERFGC1B
Species: Homo sapiens
Database: Harmonizome dataset CCLE Cell Line Gene Mutation Profiles
Description: cell line derived from stomach (Cancer Cell Line Encyclopedia)
Set type: cell line
Association: gene-cell line associations by mutation of gene in cell line
Measurement: gene mutation by hybrid capture sequencing

Genes (95):
- PRKDC (protein kinase, DNA-activated, catalytic subunit)
- NPM1 (nucleophosmin 1)
- CDC42BPB (CDC42 binding protein kinase beta)
- REL (REL proto-oncogene, NF-kB subunit)
- TET1 (tet methylcytosine dioxygenase 1)
- BUB1B (BUB1 mitotic checkpoint serine/threonine kinase B)
- ZNF668 (zinc finger protein 668)
- NPR1 (natriuretic peptide receptor 1)
- NPRL2 (NPR2 like, GATOR1 complex subunit)
- LATS1 (large tumor suppressor kinase 1)
- GRIA3 (glutamate ionotropic receptor AMPA type subunit 3)
- NR1H2 (nuclear receptor subfamily 1 group H member 2)
- SPEN (spen family transcriptional repressor)
- INPP5D (inositol polyphosphate-5-phosphatase D)
- PCDH15 (protocadherin related 15)
- ARHGEF10 (Rho guanine nucleotide exchange factor 10)
- TRIM33 (tripartite motif containing 33)
- FGFR3 (fibroblast growth factor receptor 3)
- NCAM1 (neural cell adhesion molecule 1)
- KALRN (kalirin RhoGEF kinase)
- PAX3 (paired box 3)
- MARK3 (microtubule affinity regulating kinase 3)
- STK31 (serine/threonine kinase 31)
- EPHA7 (EPH receptor A7)
- PDK4 (pyruvate dehydrogenase kinase 4)
- MAP3K1 (mitogen-activated protein kinase kinase kinase 1)
- MYLK (myosin light chain kinase)
- TAF1L (TATA-box binding protein associated factor 1 like)
- AKAP12 (A-kinase anchoring protein 12)
- DGKB (diacylglycerol kinase beta)
- CLTCL1 (clathrin heavy chain like 1)
- AAK1 (AP2 associated kinase 1)
- RIMS2 (regulating synaptic membrane exocytosis 2)
- RASGRF1 (Ras protein specific guanine nucleotide releasing factor 1)
- SLC45A3 (solute carrier family 45 member 3)
- PSMA4 (proteasome 20S subunit alpha 4)
- ITPR2 (inositol 1,4,5-trisphosphate receptor type 2)
- TP53 (tumor protein p53)
- MAML2 (mastermind like transcriptional coactivator 2)
- LAMA1 (laminin subunit alpha 1)
- EPHA6 (EPH receptor A6)
- BCR (BCR activator of RhoGEF and GTPase)
- TNN (tenascin N)
- CDH1 (cadherin 1)
- ERBB3 (erb-b2 receptor tyrosine kinase 3)
- RHPN2 (rhophilin Rho GTPase binding protein 2)
- XPO4 (exportin 4)
- PLCB2 (phospholipase C beta 2)
- FMN2 (formin 2)
- DDR2 (discoidin domain receptor tyrosine kinase 2)
- FOXP1 (forkhead box P1)
- GUCY2C (guanylate cyclase 2C)
- FN1 (fibronectin 1)
- POU5F1B (POU class 5 homeobox 1B)
- VEGFC (vascular endothelial growth factor C)
- COQ8A (coenzyme Q8A)
- ORMDL3 (ORMDL sphingolipid biosynthesis regulator 3)
- BRCA2 (BRCA2 DNA repair associated)
- ROBO2 (roundabout guidance receptor 2)
- MEF2A (myocyte enhancer factor 2A)
- ILK (integrin linked kinase)
- CEP43 (centrosomal protein 43)
- MAP3K14 (mitogen-activated protein kinase kinase kinase 14)
- ALPK1 (alpha kinase 1)
- PDE4DIP (phosphodiesterase 4D interacting protein)
- NFIA (nuclear factor I A)
- BCL10 (BCL10 immune signaling adaptor)
- SIX4 (SIX homeobox 4)
- ROS1 (ROS proto-oncogene 1, receptor tyrosine kinase)
- HIF1A (hypoxia inducible factor 1 subunit alpha)
- GOPC (golgi associated PDZ and coiled-coil motif containing)
- BTG1 (BTG anti-proliferation factor 1)
- RECQL4 (RecQ like helicase 4)
- RB1 (RB transcriptional corepressor 1)
- PIK3C2A (phosphatidylinositol-4-phosphate 3-kinase catalytic subunit type 2 alpha)
- ADAM28 (ADAM metallopeptidase domain 28)
- HNF1A (HNF1 homeobox A)
- ZNF608 (zinc finger protein 608)
- DLC1 (DLC1 Rho GTPase activating protein)
- SMARCA4 (SWI/SNF related BAF chromatin remodeling complex subunit ATPase 4)
- HSP90B1 (heat shock protein 90 beta family member 1)
- ROR2 (ROR family WNT receptor 2)
- NLRP3 (NLR family pyrin domain containing 3)
- MCL1 (MCL1 apoptosis regulator, BCL2 family member)
- TNK2 (tyrosine kinase non receptor 2)
- GNAS (GNAS complex locus)
- NEK9 (NIMA related kinase 9)
- ALPK2 (alpha kinase 2)
- MAML3 (mastermind like transcriptional coactivator 3)
- NYNRIN (NYN domain and retroviral integrase containing)
- SSU72 (SSU72 homolog, RNA polymerase II CTD phosphatase)
- MYH11 (myosin heavy chain 11)
- KLK7 (kallikrein related peptidase 7)
- CACNB2 (calcium voltage-gated channel auxiliary subunit beta 2)
- NEK3 (NIMA related kinase 3)
